# desmosome assembly

Organism: Sus scrofa
Source: Gene Ontology annotations
Aspect: biological process
Evidence codes: IEA electronic annotation

A cellular process that results in the aggregation, arrangement and bonding together of a set of components to form a desmosome. A desmosome is a patch-like intercellular junction found in vertebrate tissues, consisting of parallel zones of two cell membranes, separated by an space of 25-35 nm, and having dense fibrillar plaques in the subjacent cytoplasm.

Genes annotated directly: involved in, IEA (7):
CDH1, DSG3, JUP, PKP1, PKP2, PKP3, PRKCA

Identifier: GO:0002159
Parent terms: is a desmosome organization; is a cell-cell junction assembly
